Organism: Homo sapiens
Source: miEAA, NPInter mature

microRNAs (38):
- hsa-miR-371a-3p
- hsa-miR-429
- hsa-miR-579-3p
- hsa-miR-10a-3p
- hsa-miR-1183
- hsa-miR-216a-3p
- hsa-miR-20b-3p
- hsa-miR-205-5p
- hsa-miR-150-3p
- hsa-miR-1248
- hsa-miR-4268
- hsa-miR-892a
- hsa-miR-607
- hsa-miR-548g-3p
- hsa-miR-452-3p
- hsa-miR-22-3p
- hsa-miR-3149
- hsa-miR-548f-3p
- hsa-miR-548e-3p
- hsa-miR-616-3p
- hsa-miR-4279
- hsa-miR-629-3p
- hsa-miR-200c-3p
- hsa-miR-23a-3p
- hsa-miR-3065-3p
- hsa-miR-590-3p
- hsa-miR-548x-3p
- hsa-miR-512-3p
- hsa-miR-200b-3p
- hsa-miR-23b-3p
- hsa-miR-130a-3p
- hsa-miR-129-2-3p
- hsa-miR-205-3p
- hsa-miR-3137
- hsa-miR-664a-3p
- hsa-miR-4310
- hsa-miR-373-3p
- hsa-miR-548a-3p

microRNA set: SQLE
